# lamivudine

Organism: Homo sapiens
Source: DSigDB
Evidence: approved drug, ChEMBL activity

Targets (3):
- ABCC2 (ATP binding cassette subfamily C member 2)
- ABCC1 (ATP binding cassette subfamily C member 1 (ABCC1 blood group))
- ABCC3 (ATP binding cassette subfamily C member 3)
